ANKK1 (ankyrin repeat and kinase domain containing 1)
Homo sapiens, KEA3, STRING library

Content: functional partners from STRING

Associated proteins (962):
GRAP2, FKBP4, BMP5, OPRM1, CASK, PIK3C3, ABCB1, RPS27A, CHRNB4, CD4, ZFYVE1, RABGEF1, MAP3K5, TPH1, STOML1, SHC4, FTO, PKLR, UBE2E3, ETFA, PRKDC, FKBP2, RGS17, CHRNB2, DRC8,
RHOT2, SH3PXD2A, NBN, GDF9, RIT2, PIK3C2G, RSPH6A, RNASEL, CHRM5, PDPK1, DAD1, APOA1, IGLL5, SH2D1A, SPPL2C, CHRNG, RGS19, GRAPL, PPM1N, CHRNA6, ARL6, TSSK1B, ETNK1, DDC, RRAS2,
SHANK1, PIDD1, CRHR1, PPP2R5B, ZNF699, USH1C, NFKB1, NKAIN1, A1BG-AS1, OS9, STXBP5, TICAM2, FKBP1B, MAGI3, FMN1, PKNOX2, RIT1, INPPL1, PPM1E, SLC6A2, PLCH2, SASH3, CYP2C19, SHC3, INHBB,
UGT2B7, TRAPPC6A, ARL9, LRFN1, PXN, SDHAF3, GRIN3A, PP2D1, PTPRT, PIM2, RGS21, PPP2R5A, SLC37A3, SHC2, GABRR1, PKM, DNM1, ARL8B, CTNNA3, CHN1, MOSPD3, TRIM3, ENO2, PIGG, CHRNB3,
OPRK1, DOK7, HACE1, SMAD7, PTPN1, FLII, GRIN2D, ANKRD7, INSC, SLC7A10, GRPR, TAS2R16, PLEK, SLC6A3, DISC1, UBE2W, UBE2E1, MAPK12, HSPA5, RTN4, DVL2, BMP7, VPREB1, NME8, OCRL,
INPP5B, ARF6, ITGB1BP2, GYS1, NXPH3, UBE2K, PLCH1, BMX, CRH, KCNIP4, RAC1, PLCG2, CD300LG, CBLB, DRD4, RAB4A, SH3PXD2B, TAF7L, RGS11, TRAPPC6B, PPM1A, VAPA, IPO11, MTHFR, RAB42,
NRXN3, AZI2, PPEF2, FATE1, GABRR2, DOK4, SKP1, NRXN2, CHM, COBLL1, BIVM-ERCC5, DOK3, PSMD10, PCSK1, PDZD11, RALB, APC2, UBE2G1, AMH, ANKMY2, EIF4G3, MAP2K1, MAP2K4, ATXN2, DISP3,
TUBGCP2, PATJ, PPP4C, AKR1B10, OPRD1, FANCI, DOK1, GYS2, UBE2U, TAS2R9, HTR2A, FKBP3, KIAA0040, FKBP7, PRIM1, SLC33A1, UGP2, KIAA0319, YWHAE, PTPN6, JAM3, PER2, PARD3B, ATAD2B, PAK3,
ANKRD1, DRD3, UBE2C, MAPK14, ALG1L1P, NCS1, PLCD4, UBE2D3, PTPRD, SLC35G1, CYP2D6, ITSN2, PTPN7, FKBP6, TNFRSF25, BRDT, PPP1R27, ANKRD45, GDF3, ASB11, RPL10L, VPS35, MYD88, TTC12, PCDHGB6,
NUMBL, DVL3, MEF2D, PTPRN2, BMP10, RAB14, RHOH, AGRN, HK3, BOLA2, PPP3CB, LLGL1, ARL1, GRB2, DISP1, PIM1, RGS8, COMT, RPGR, DVL1, INPP5D, DLG5, CDC34, UBE2I, ARL11,
RAB11B, NRAS, GGT6, RAB2B, GDF15, CFL2, SASH1, CHRNA1, RHOJ, GALR1, ASB13, HRAS, KRAS, CFL1, PTPN21, PPP2R5E, TRAF7, BACE1, VAV2, DNAAF11, TAS2R38, PTPN2, ARL13B, HUNK, AGO2,
PTPN14, EFNA2, HELZ2, BOLA2B, CHRNA3, HELQ, SHANK2, CHRNB1, HTR1B, TGFB3, PTPRJ, SLC9C2, UCKL1, RAD51D, EIF4G1, PPP5D1P, MAP3K15, RAB12, ASB7, RASL11A, PCDHGA5, PPP3CC, ARL17B, ANKDD1A, MBD3,
HTR3B, CHRNA9, PDYN, OPRL1, INHA, RND2, ARL10, PHF3, RHOF, CHRNA2, ARL5A, ALKBH8, WASL, CHRNA5, GDF6, ETNK2, RAB11A, PPM1B, LEP, MAPK4, RGS10, AXIN2, GRIP2, PLCB3, SYNJ2BP,
DRD2, FAM174C, CRK, EARS2, CDC42, IL16, HTR3A, GSK3B, PAG1, FKBP11, NEURL1, PLCG1, GRM6, SYNJ2, NCAM2, ARL5B, SLC11A1, AP3D1, ADH1A, TEK, DNAJC6, PTPN11, PTPN22, RAB25, TMEM150B,
PPM1K, PDZK1, IGF2, BIRC6, ERAS, GDF2, HSP90AA1, TRRAP, VAV1, RHBDL3, TGFBR1, ARL17A, TACR1, LNX2, PLCB1, PTPRN, KLC3, ADRA1B, TRIB1, EFNB2, ERLEC1, ZNF804B, CPLANE2, ANK3, SYNJ1,
CMTM8, FOSB, STK40, INS-IGF2, MMP3, YWHAZ, INHBE, RHOD, INPP5J, ADORA2A, NGF, ZFYVE19, PTP4A1, MYSM1, PAK2, RHOB, CSNK2B, RHOV, PARD3, SYT12, RGS13, WWC1, TRAP1, EFNB3, RAP1B,
HSP90B1, PLEKHG1, TAB1, PTPN4, VEGFA, BIRC3, ANKRD23, BMP15, FSHB, GABRG1, ANKRD28, PTPN23, BMP3, SIL1, UBE2O, RGS1, TRIB3, PPP2CA, SLC35E4, ARRB2, ALDH2, GRID2IP, JUP, KDM6B, ADH1B,
RAB39A, ADGRL3, SLC6A4, ANKHD1, ALG1L2, LEPR, CALML5, BMP8A, LHCGR, CAP1, NODAL, IGHV3-43D, TCTA, DMC1, RASD2, UBE2T, GPN2, DUSP22, TRAPPC11, UCK1, IGF2R, PTPN20, TAMALIN, XIAP, PAK1,
BIRC2, PTPN5, TNIP3, ARF4, UBE2D1, WDR64, PTPRG, KIAA1614, GNB5, HTR2C, CDKN2D, PPP3CA, GRIK2, NR4A2, UIMC1, ERCC2, CERS1, PPP1CA, ANKRD40, EP300, RGS20, ADH6, PTPRA, UBE2J1, FKBP15,
PPP2CB, MAPK6, UAP1L1, CTXN3, ADH1C, MC4R, PHLPP2, RAC3, SERINC2, CHRM2, EFNA5, PLCD3, UBE2S, SAMSN1, ALG1, PPM1G, STXBP6, BDNF, RGS16, TSSK2, IRS4, DIRAS1, SGCE, MAOA, SST,
WAS, IGF1, SLC11A2, UBE2B, PIM3, UBE2Z, PPP5C, INHBC, CSRNP3, NIM1K, RHEB, UBE2D4, FOXA3, CHKA, HIF1AN, PCDH8, UBE2A, PPP1CB, XRCC3, WEE2, VAV3, BUB1B-PAK6, RERG, PDE4C, UBE2L3,
RAC2, PPP6C, RHOU, RGS9, ZNF622, MAP2K5, LLGL2, FRS2, PENK, PPIP5K2, YWHAB, RHEBL1, CLIP4, ARF5, ARL15, ZCCHC17, RHOC, PLCB4, DOK2, UBE2D2, ANKRD30BL, CYP2B6, ANKRD60, PLCZ1, SLC18A2,
UAP1, DERL2, CHKB, PLCE1, FAAH, SAMD5, PDZD2, TAF7, TH, PPP2R3C, RAD51B, ARF3, NHERF2, DOK6, ARL4A, PTPRK, YWHAQ, EYS, NUMB, ARL16, MAPK11, KIF16B, VAPB, CHN2, EGFLAM,
INS, GABPB1, PAK5, OXT, MIB2, ANKRD49, IGHV4-38-2, FKBP10, FKBP9, ADCYAP1R1, POMC, ARL8A, PI4KB, RASL10B, PFKFB4, MAOB, CDH13, HGS, FKBP14, NFKBIA, ARVCF, DIRAS3, LEFTY1, RAD51, ARL14,
ANKRA2, ASB3, PPEF1, PLCL1, RHOG, HSPBP1, RGS14, MAF, RAB31, RAX2, CDK5R1, PLCB2, STXBP5L, PRKAB2, UCK2, RASD1, LEFTY2, ANKRD2, DRD5, SPNS3, REM1, FRAT2, KDM6A, AXIN1, CHRNE,
ASB9, EIF4G2, PAK4, NTF4, ERH, GABBR2, MAPK7, NSF, RND1, SPNS1, INPP5K, NR3C1, RHOBTB2, PTPRQ, APOE, ABI3, LRIT1, HTR1A, ADCYAP1, GRM2, LRIT3, PGR, BRD3, GRAP, NELL2,
SP7, DRD1, CHRNA7, GPLD1, SLC39A3, NTF3, RAP2C, DOK5, NRXN1, TGFB1, RESP18, FKBP1C, TSSK3, PTPRH, REM2, BMP8B, PPM1D, SLC13A4, APC, RGS18, RASL11B, RGS3, BIRC8, MAPK13, EIF2B4,
RASL12, RND3, SRD5A1, SLC33A2, AUTS2, USP32, ALG11, GRM8, GOPC, ILKAP, FKBP5, PRKAA1, RGS5, HSP90AB1, SNCA, CASKIN2, ERCC5, INPP5E, PDZD7, KIDINS220, SHC1, PPM1L, SYCP2L, BIRC7, RHOT1,
FOXA2, HSPG2, DERL3, PTPN9, LRRK2, PTPRR, ARL4C, LRGUK, IGHV3-11, PTPN13, BRD2, RGS6, TSSK4, YWHAG, ILDR1, PPARG, PPP1CC, GRIN2A, MCM8, SSTR5, PARD6B, RALA, MAPK1, SEC23B, PPP2R2C,
IPCEF1, CDKN2C, BPTF, ARF1, RAB4B, IGDCC3, ANK2, ARL3, POLG, PARK7, PPP2R5D, CHRFAM7A, PTPRZ1, PDP2, PARD6G, CNR1, UBE2E2, ELAC1, RABL2A, PPP2R3A, ZSCAN12, EDA, EFNA4, CYLD, EFNA3,
PASK, ANKRD39, ARL4D, TPH2, MOSPD1, POLQ, PIK3C2B, PTPRF, NHERF1, ZCRB1, FRS3, FRMPD2, DSTN, IRS1, GRIK4, RAB39B, EXOC3L2, BRD4, ADH4, DERL1, AVPR1A, PPP1R1B, AVP, LMO3, TGFB2,
RGS2, GDF11, GDF1, GRM3, ADRA2A, PTPRU, IRS2, WHRN, DNAJC27, SH2D1B, RASL10A, UBE2R2, GSK3A, ABI2, DBH, RPL10, MSTN, FAM53B, PTPRS, RABL2B, LONRF2, THEM5, GAK, ANKRD22, STK11,
TAC1, CYP3A5, FRAT1, NCBP1, RHOBTB3, GRIN2B, RSPH9, FKBP1A, RHOA, UBE2L6, OXTR, GABRG3, MTOR, COL25A1, ARHGAP27, KCNIP1, RRAD, C12orf57, RERGL, PI4KA, GRIA4, CRKL, PLCL2, RGS7, ANKRD29,
SPNS2, GRIP1, MELK, TLK2, ABI1, ALG2, TSSK6, RGS12, PTPRM, AMIGO3, MYH9, MRPL16, NPY, CTNNB1, UBE2N, BMP4, PPP2R3B, ADAMTS13, EXO1, EIF4EBP2, CBLC, PDP1, PLCD1, MRAS, LNX1,
TBKBP1, GDF10, FN1, FOXA1, GABRA6, CBL, NKPD1, CSNK1E, ANKRD17, SPOCK3, RSPH4A, BMAL1, YWHAH, PPP2R5C, NHERF4, CAP2, HYKK, PRKAA2, GDF7, PTPRE, CHRNA4, TELO2, CREBBP, EFNA1, NPAS3,
NPRL2, PPM1F, RAP2B, PTPRO, MIB1, GABRB3, INHBA, CYP2A6, RAB2A, BIRC5, MAPK15, RRAS, GALT, TACR3, IGHV3-15, BMP2, HTR2B, PTPN12, NEURL1B, MPDZ, GDNF, PPTC7, GABRG2, SEC23IP, FMNL1,
PTPRC, ANKRD16, PAIP1, PIGA, NAIP, ADH7, WDR38, ITSN1, GABRA2, GABRA1, PTPRB, RHOQ, RFXANK, EFNB1, MAP3K6, PCDHB8, OLFML1, GABRB2, DIRAS2, MAP2K2, CD40, SGK3, RHOBTB1, NPY2R, ADH5,
ATXN2L, SFN, PTPN18, NCAM1, CHL1, DDHD2, CYTIP, SNAP25, SMG1, PTPN3, RAP1A, ARL5C, RAP2A, TRIB2, KCNJ6, GEM, RGS4, CNKSR3, BMP6, ADRB1, RAD51C, KRT18, TLK1, GABRR3, PIK3C2A,
MAPK3, ASB10, PECR, SEC23A, FKBP8, ERCC3, TP53RK, TRIM23, PARD6A, CHRNA10, GDF5, GRIK3
